Organism: Drosophila melanogaster
Source: FlyEnrichr library GO Biological Process 2018
Set type: genes annotated to a Gene Ontology biological process

Genes (29):
- Apc2 (Adenomatous polyposis coli 2)
- ari-1 (ariadne 1)
- ari-2 (ariadne 2)
- Axn (Axin)
- CG12362 (uncharacterized protein)
- CG32369 (uncharacterized protein)
- CG33144 (uncharacterized protein)
- CG44271 (uncharacterized protein)
- CkIalpha (Casein kinase Ialpha)
- crb (crumbs)
- CSN4 (COP9 signalosome subunit 4)
- CSN5 (COP9 signalosome subunit 5)
- Cul1 (Cullin 1)
- dco (discs overgrown)
- gcl (germ cell-less)
- park (parkin)
- PI31 (Proteasome inhibitor 31 kDa)
- Pomp (pomp)
- Rad23 (Rad23)
- Roc1a (Regulator of cullins 1a)
- sgg (shaggy)
- SkpA (SKP1-related A)
- slmb (supernumerary limbs)
- TER94 (Transitional endoplasmic reticulum 94)
- trbl (tribbles)
- Ubc6 (Ubiquitin conjugating enzyme 6)
- Ufd1 (Ubiquitin fusion-degradation 1-like)
- Usp47 (Ubiquitin specific protease 47)
- wds (will die slowly)

Gene set: regulation of proteasomal ubiquitin-dependent protein catabolic process (GO:0032434)
